Organism: Gallus gallus
Source: miRDB v6.0
Method: targets predicted by MirTarget, scored from 50 to 100; a score above 80 is most likely real

Predicted targets, score 80 to 90 (35):
CCDC34, KBP, PITPNC1, SAYSD1, USP7, WNT16, USP31, MUC2, NAV3, LOC421740, WASF3L, LOC428335, CTNND2, CNBP, LOC429682, H3C33, PCMTD2, PPP2R5E, BZW1, MRPL33, XKR4, GREM2, NUGGC, SLC48A1, STXBP6,
TBL1XR1, XKR6, LRRC75A, DNAJC3, TRMT13, H3C34, RFFL, MPHOSPH6, GTF2E2, ZNF385C

Predicted targets, score 90 to 100 (2):
- DRAXIN (dorsal inhibitory axon guidance protein)
- RBM24 (RNA binding motif protein 24)

Transcript models since retired from RefSeq, score 80 or more (18):
- XM_015292961
- XM_015296029
- XM_004940845
- XM_015298966
- XM_015274464
- XM_015292959
- NM_204907
- XM_015292957
- XM_015279978
- XM_015292960
- XM_015296030
- XM_004940844
- XM_015287892
- XM_015278634
- XM_015293641
- XM_015294530
- XM_420344
- XM_004935549

microRNA: gga-miR-7472-3p
